Organism: Homo sapiens
Source: TransmiR v3, ChIP-seq

Level 1: binding at a predicted promoter (43):
- hsa-mir-10396a
- hsa-mir-10397
- hsa-mir-10522
- hsa-mir-1184-1
- hsa-mir-1184-2
- hsa-mir-12136
- hsa-mir-1233-1
- hsa-mir-1234
- hsa-mir-1290
- hsa-mir-1302-2
- hsa-mir-1302-3
- hsa-mir-1303
- hsa-mir-2467
- hsa-mir-30b
- hsa-mir-30c-1
- hsa-mir-30d
- hsa-mir-30e
- hsa-mir-3163
- hsa-mir-335
- hsa-mir-33b
- hsa-mir-3648-2
- hsa-mir-3940
- hsa-mir-4429
- hsa-mir-4440
- hsa-mir-4441
- hsa-mir-4488
- hsa-mir-4520-2
- hsa-mir-4673
- hsa-mir-4674
- hsa-mir-4695
- hsa-mir-4714
- hsa-mir-4746
- hsa-mir-4793
- hsa-mir-5093
- hsa-mir-5194
- hsa-mir-592
- hsa-mir-640
- hsa-mir-6724-3
- hsa-mir-6752
- hsa-mir-6777
- hsa-mir-6788
- hsa-mir-6859-2
- hsa-mir-7846

Level 2: binding at a promoter supported by high-throughput data (63):
hsa-mir-3680-1 hsa-mir-3657 hsa-mir-5000 hsa-mir-548ar hsa-mir-4738 hsa-mir-6849 hsa-mir-6502 hsa-mir-6728 hsa-mir-193a hsa-mir-4458 hsa-mir-4635 hsa-mir-4504 hsa-mir-559 hsa-mir-155 hsa-mir-3605 hsa-mir-4751 hsa-mir-4292 hsa-mir-6768 hsa-mir-579 hsa-mir-1268b hsa-mir-6775 hsa-mir-3680-2 hsa-mir-1306 hsa-mir-4725 hsa-mir-591
hsa-mir-4503 hsa-mir-25 hsa-mir-4485 hsa-let-7i hsa-mir-4632 hsa-mir-6836 hsa-mir-1256 hsa-mir-6877 hsa-mir-5695 hsa-mir-762 hsa-mir-6882 hsa-mir-4727 hsa-mir-4774 hsa-mir-567 hsa-mir-6512 hsa-mir-626 hsa-mir-93 hsa-mir-5787 hsa-mir-5690 hsa-mir-365b hsa-mir-5001 hsa-mir-548d-1 hsa-mir-6731 hsa-mir-340 hsa-mir-4519
hsa-mir-6070 hsa-mir-6767 hsa-mir-3659 hsa-mir-106b hsa-mir-6893 hsa-mir-4515 hsa-mir-939 hsa-mir-548l hsa-mir-3618 hsa-mir-6780a hsa-mir-3121 hsa-mir-6859-1 hsa-mir-2909

Transcription factor: KDM5C (lysine demethylase 5C)
